# stress fiber

Organism: Homo sapiens
Source: Harmonizome dataset COMPARTMENTS Curated Protein Localization Evidence Scores
Set type: cellular component
Association: protein-cellular component associations by integrating evidence from manual literature curation
Measurement: association by literature curation

A contractile actin filament bundle that consists of short actin filaments with alternating polarity, cross-linked by alpha-actinin and possibly other actin bundling proteins, and with myosin present in a periodic distribution along the fiber. (Gene Ontology, GO_0001725)

Genes (47):
DAAM1, SEPTIN7, SEPTIN9, LIMA1, MYLK, PTK2, FBLIM1, TPM4, TPM3, CNN2, PXN, PGM5, ACTA1, MYH9, ABLIM1, ABLIM3, NEBL, AMOT, ZYX, SEPTIN11, MYH10, FSCN1, SEPTIN12, CORO1B, TPM1,
SORBS1, SH2B2, FHL3, SYNPO, SHROOM4, FERMT2, MYH6, MYH7, ACTN4, MYL12B, MYH11, MYL12A, MICALL2, MYL9, PDLIM7, VANGL2, ENAH, PSTPIP1, FLNB, MLPH, MST1R, MYH14
